Organism: Mus musculus
Source: DIANA-TarBase v9

Targets supported by HITS-CLIP (3):
- Ano10 (anoctamin 10)
- Atm (ataxia telangiectasia mutated)
- Mlec (malectin)

microRNA: mmu-miR-590-5p
